# cellular metabolic process (part 2 of 3)

Organism: Homo sapiens
Source: Harmonizome dataset GO Biological Process Annotations 2015
Set type: biological process

The chemical reactions and pathways by which individual cells transform chemical substances. (Gene Ontology, GO_0044237)

Genes, continued:
HIF3A, HINFP, HINT1, HIP1, HIPK1, HIPK2, HIPK3, HIPK4, HIRA, HIVEP1, HIVEP2, HIVEP3, HK1, HK2, HK3, HKDC1, HLCS, HLF, HLTF, HLX, HMBOX1, HMBS, HMG20A, HMG20B, HMGA1,
HMGA2, HMGB1, HMGB2, HMGB3, HMGCL, HMGCLL1, HMGCR, HMGCS1, HMGCS2, HMGN1, HMGN5, HMGXB3, HMOX1, HMOX2, HMX1, HMX2, HMX3, HNF1A, HNF1B, HNF4A, HNF4G, HNRNPA0, HNRNPA1, HNRNPA1L2, HNRNPA2B1,
HNRNPA3, HNRNPC, HNRNPD, HNRNPDL, HNRNPF, HNRNPH1, HNRNPH2, HNRNPH3, HNRNPK, HNRNPL, HNRNPLL, HNRNPM, HNRNPR, HNRNPU, HNRNPUL1, HOGA1, HOMEZ, HOPX, HORMAD1, HOXA1, HOXA10, HOXA11, HOXA13, HOXA2, HOXA3,
HOXA4, HOXA5, HOXA6, HOXA7, HOXA9, HOXB1, HOXB13, HOXB2, HOXB3, HOXB4, HOXB5, HOXB6, HOXB7, HOXB8, HOXB9, HOXC10, HOXC11, HOXC12, HOXC13, HOXC4, HOXC5, HOXC6, HOXC8, HOXC9, HOXD1,
HOXD10, HOXD11, HOXD12, HOXD13, HOXD3, HOXD4, HOXD8, HOXD9, HPD, HPDL, HPGD, HPGDS, HPRT1, HPSE, HPX, HR, HRAS, HS3ST3B1, HS3ST4, HS3ST5, HS6ST1, HS6ST2, HS6ST3, HSCB, HSD17B1,
HSD17B10, HSD17B11, HSD17B12, HSD17B3, HSD17B4, HSD17B6, HSD17B7, HSD17B8, HSD3B1, HSD3B2, HSD3B7, HSF1, HSF2, HSF2BP, HSF4, HSF5, HSP90AA1, HSP90AB1, HSP90B1, HSPA14, HSPA1L, HSPA2, HSPA4L, HSPA5, HSPA6,
HSPA8, HSPA9, HSPBP1, HSPD1, HSPE1, HSPE1-MOB4, HSPG2, HSPH1, HTATSF1, HTR1A, HTR1B, HTR2B, HTR2C, HTRA2, HTT, HUNK, HUS1, HUS1B, HUWE1, HYAL1, HYAL4, HYKK, HYOU1, IARS1, IARS2,
IBA57, ICE1, ICE2, ICMT, ID1, ID2, ID3, ID4, IDE, IDH1, IDH2, IDH3A, IDH3B, IDH3G, IDI1, IDI2, IDNK, IDO1, IDO2, IDS, IDUA, IFI16, IFIH1, IFNL4, IFT57,
IGF1, IGF1R, IGF2, IGF2BP3, IGFALS, IGFBP1, IGFBP2, IGFBP3, IGFBP4, IGFBP5, IGFBP6, IGHMBP2, IHH, IKBKB, IKBKE, IKBKG, IKZF1, IKZF2, IKZF3, IKZF4, IKZF5, IL10, IL12RB1, IL12RB2, IL15,
IL16, IL17A, IL17F, IL18, IL19, IL1B, IL1RN, IL21, IL24, IL31RA, IL33, IL6ST, ILF2, ILF3, ILK, ILKAP, ILRUN, IMMP1L, IMMP2L, IMP3, IMP4, IMPA1, IMPA2, IMPDH1, IMPDH2,
ING2, ING3, ING4, ING5, INHA, INHBA, INIP, INO80, INO80B, INO80C, INO80D, INO80E, INPP1, INPP4A, INPP4B, INPP5A, INPP5B, INPP5D, INPP5E, INPP5F, INPP5J, INPP5K, INPPL1, INS, INSIG1,
INSIG2, INSM1, INSM2, INSR, INSRR, INTS1, INTS10, INTS11, INTS12, INTS2, INTS3, INTS4, INTS5, INTS6, INTS7, INTS8, INTS9, IP6K1, IP6K2, IP6K3, IPMK, IPPK, IQGAP1, IQGAP3, IRAK1,
IRAK1BP1, IRAK2, IRAK3, IRAK4, IREB2, IRF1, IRF2, IRF2BP1, IRF2BP2, IRF3, IRF4, IRF5, IRF6, IRF7, IRF8, IRF9, IRGM, IRX3, IRX5, ISG15, ISG20, ISG20L2, ISX, ISYNA1, ITCH,
ITGAV, ITGB1BP1, ITGB3, ITGB3BP, ITGB4, ITGB8, ITK, ITPA, ITPK1, ITPKA, ITPKB, ITPKC, ITPR1, ITPR2, ITPR3, IVD, IVL, IVNS1ABP, IWS1, IYD, JADE1, JADE2, JADE3, JAG1, JAG2,
JAK1, JAK2, JAK3, JARID2, JAZF1, JDP2, JKAMP, JMJD1C, JMJD6, JMY, JOSD2, JUN, JUNB, JUND, KALRN, KANK1, KANK2, KANSL1, KANSL2, KANSL3, KARS1, KASH5, KAT14, KAT2A, KAT2B,
KAT5, KAT6A, KAT6B, KAT7, KAT8, KBTBD13, KCNAB2, KCNB1, KCNC2, KCNE1, KCNG2, KCNH1, KCNH2, KCNH3, KCNH4, KCNH5, KCNH8, KCNIP3, KCNJ11, KCNQ1, KCNS3, KCTD1, KCTD10, KCTD11, KCTD13,
KDELR3, KDM1A, KDM1B, KDM2A, KDM2B, KDM3A, KDM3B, KDM4A, KDM4B, KDM4C, KDM4D, KDM4E, KDM5A, KDM5B, KDM5C, KDM5D, KDM6A, KDM6B, KDM7A, KDM8, KDR, KDSR, KEAP1, KERA, KGD4,
KHDRBS1, KHDRBS2, KHDRBS3, KHK, KHSRP, KIF14, KIF16B, KIF22, KIF5B, KIN, KIT, KL, KLF1, KLF10, KLF11, KLF12, KLF13, KLF15, KLF16, KLF17, KLF2, KLF3, KLF4, KLF5, KLF6,
KLF7, KLF8, KLF9, KLHDC3, KLHL10, KLHL12, KLHL13, KLHL15, KLHL17, KLHL2, KLHL20, KLHL21, KLHL22, KLHL25, KLHL3, KLHL31, KLHL36, KLHL41, KLHL42, KLHL7, KLHL8, KLHL9, KLK3, KMO, KMT2A,
KMT2B, KMT2C, KMT2D, KMT2E, KMT5A, KMT5B, KMT5C, KPNA1, KPNA2, KPNB1, KRABD2, KRAS, KRR1, KSR1, KSR2, KYAT1, KYAT3, KYNU, L2HGDH, L3MBTL1, L3MBTL2, L3MBTL3, L3MBTL4, LAGE3, LALBA,
LAMP1, LARGE1, LARGE2, LARP1, LARP6, LARP7, LARS1, LARS2, LAS1L, LATS1, LATS2, LBH, LBX1, LBX2, LCAT, LCK, LCLAT1, LCMT1, LCMT2, LCOR, LCORL, LDB1, LDHA, LDHAL6A, LDHAL6B,
LDHB, LDHC, LDLR, LDLRAP1, LEF1, LEO1, LEP, LEPR, LGALS13, LGALS3, LGMN, LGSN, LHB, LHPP, LHX1, LHX2, LHX3, LHX4, LHX5, LHX6, LHX8, LIAS, LIAT1, LIF, LIG1,
LIG3, LIG4, LILRB1, LIMD1, LIMK1, LIMK2, LIN28A, LIN28B, LIN52, LIN54, LIN9, LIPC, LIPE, LIPF, LIPG, LIPT1, LIPT2, LITAF, LIX1L, LMAN1, LMAN2L, LMBRD1, LMCD1, LMF1, LMNA,
LMO2, LMO3, LMO4, LMO7, LMTK1, LMTK2, LMTK3, LMX1A, LMX1B, LNPEP, LNX1, LOC81691, LONP1, LORICRIN, LOX, LOXL1, LOXL2, LPCAT1, LPCAT2, LPCAT3, LPCAT4, LPGAT1, LPIN1, LPIN2, LPIN3,
LPL, LPO, LPXN, LRAT, LRGUK, LRIF1, LRP1, LRP2, LRP8, LRPAP1, LRPPRC, LRR1, LRRC41, LRRFIP1, LRRK1, LRRK2, LRSAM1, LRTOMT, LRWD1, LSM1, LSM10, LSM11, LSM2, LSM3, LSM4,
LSM5, LSM6, LSM7, LSM8, LTA4H, LTBP4, LTC4S, LTF, LTK, LTN1, LUC7L3, LUM, LY6E, LYG1, LYG2, LYL1, LYN, LYPLA1, LYPLA2, LYPLAL1, LYST, LZTS1, M1AP, MACC1, MACROD1,
MACROD2, MAD2L1, MAD2L2, MAEL, MAF, MAF1, MAFA, MAFB, MAFF, MAFG, MAFK, MAGEA1, MAGEC2, MAGI3, MAGOH, MAGOHB, MAGT1, MAK, MALT1, MAMDC2, MAML1, MAML2, MAML3, MAMLD1, MAMSTR,
MAN1A1, MAN1A2, MAN1B1, MAN1C1, MAN2A1, MAN2A2, MAN2B1, MANBA, MANEA, MAOA, MAOB, MAP1LC3A, MAP1LC3B, MAP1LC3B2, MAP1LC3C, MAP1S, MAP2K1, MAP2K2, MAP2K3, MAP2K4, MAP2K5, MAP2K6, MAP2K7, MAP3K1, MAP3K10,
MAP3K11, MAP3K12, MAP3K13, MAP3K14, MAP3K15, MAP3K19, MAP3K2, MAP3K20, MAP3K21, MAP3K3, MAP3K4, MAP3K5, MAP3K6, MAP3K7, MAP3K8, MAP3K9, MAP4K1, MAP4K2, MAP4K3, MAP4K4, MAP4K5, MAP6D1, MAPDA, MAPK1, MAPK10,
MAPK11, MAPK12, MAPK13, MAPK14, MAPK15, MAPK3, MAPK4, MAPK6, MAPK7, MAPK8, MAPK8IP1, MAPK8IP2, MAPK9, MAPKAPK2, MAPKAPK3, MAPKAPK5, MARCHF1, MARCHF10, MARCHF11, MARCHF2, MARCHF3, MARCHF4, MARCHF5, MARCHF6, MARCHF7,
MARCHF8, MARCHF9, MARCKS, MARF1, MARK1, MARK2, MARK3, MARK4, MARS1, MARS2, MAST1, MAST2, MAST3, MAST4, MASTL, MAT1A, MAT2A, MAT2B, MATK, MAX, MAZ, MBD1, MBD2, MBD3, MBD3L1,
MBD3L3, MBD3L4, MBD4, MBIP, MBNL1, MBNL2, MBNL3, MBOAT1, MBOAT2, MBOAT4, MBOAT7, MBTD1, MBTPS1, MBTPS2, MC1R, MC4R, MCAT, MCCC1, MCCC2, MCEE, MCFD2, MCHR1, MCIDAS, MCM10, MCM2,
MCM3, MCM3AP, MCM4, MCM5, MCM6, MCM7, MCM8, MCM9, MCMBP, MCMDC2, MCRS1, MCTS1, MDC1, MDFIC, MDH1, MDH1B, MDH2, MDM2, MDP1, ME1, ME2, ME3, MEAF6, MECOM, MECP2,
MECR, MED1, MED10, MED11, MED12, MED12L, MED13, MED13L, MED14, MED15, MED16, MED17, MED18, MED19, MED20, MED21, MED22, MED23, MED24, MED25, MED26, MED27, MED28, MED29, MED30,
MED31, MED4, MED6, MED7, MED8, MED9, MEF2A, MEF2C, MEF2D, MEI4, MEIOB, MEIS1, MEIS2, MELK, MEN1, MEOX1, MEOX2, MEPCE, MERTK, MESD, MESP1, MESP2, MET, METAP1, METAP1D,
METAP2, METTL1, METTL14, METTL15, METTL16, METTL17, METTL18, METTL21A, METTL21C, METTL25B, METTL2A, METTL2B, METTL3, METTL4, MEX3B, MFN2, MGA, MGAM, MGAT1, MGAT2, MGAT3, MGAT4A, MGAT4B, MGAT4C, MGAT5,
MGAT5B, MGLL, MGME1, MGMT, MGRN1, MGST1, MGST2, MGST3, MIB1, MIB2, MICAL1, MICAL2, MID2, MIDEAS, MIER1, MIER2, MIER3, MIF, MINK1, MINPP1, MIOX, MIPEP, MITF, MIXL1, MKKS,
MKNK1, MKNK2, MKRN1, MKRN2, MKRN3, MKX, MLEC, MLF1, MLH1, MLH3, MLKL, MLLT1, MLLT10, MLLT3, MLX, MLXIP, MLXIPL, MLYCD, MMAA, MMAB, MMACHC, MMADHC, MMD, MMD2, MME,
MMP1, MMP13, MMP15, MMP2, MMP7, MMS19, MMS22L, MMUT, MNAT1, MND1, MNDA, MNT, MNX1, MOB1B, MOCOS, MOCS1, MOCS2, MOCS3, MOGAT1, MOGAT2, MOGAT3, MOGS, MOK, MORC2, MORC3,
MORF4L1, MORF4L2, MOS, MOV10, MOV10L1, MPC1, MPC2, MPDU1, MPG, MPHOSPH10, MPHOSPH6, MPHOSPH8, MPI, MPO, MPP1, MPP2, MPP3, MPPE1, MPST, MPV17, MRAP2, MRE11, MRGBP, MRI1, MRM1,
MRM2, MRM3, MRPL1, MRPL10, MRPL11, MRPL12, MRPL13, MRPL14, MRPL15, MRPL16, MRPL17, MRPL18, MRPL19, MRPL2, MRPL20, MRPL21, MRPL22, MRPL23, MRPL24, MRPL27, MRPL28, MRPL3, MRPL30, MRPL32, MRPL33,
MRPL34, MRPL35, MRPL36, MRPL37, MRPL38, MRPL39, MRPL4, MRPL40, MRPL41, MRPL42, MRPL43, MRPL44, MRPL46, MRPL47, MRPL48, MRPL49, MRPL50, MRPL51, MRPL52, MRPL53, MRPL54, MRPL55, MRPL57, MRPL58, MRPL9,
MRPS10, MRPS11, MRPS12, MRPS14, MRPS15, MRPS16, MRPS17, MRPS18A, MRPS18B, MRPS18C, MRPS2, MRPS21, MRPS22, MRPS23, MRPS24, MRPS25, MRPS26, MRPS27, MRPS28, MRPS30, MRPS31, MRPS33, MRPS34, MRPS35, MRPS5,
MRPS6, MRPS7, MRPS9, MRRF, MRTFA, MRTFB, MSC, MSGN1, MSH2, MSH3, MSH4, MSH5, MSH6, MSL1, MSL2, MSL3, MSMO1, MSRA, MSRB1, MSRB2, MSRB3, MST1R, MSX1, MSX2, MT-ATP6,
MT-ATP8, MT-CO1, MT-CO2, MT-CO3, MT-CYB, MT-ND1, MT-ND2, MT-ND3, MT-ND4, MT-ND4L, MT-ND5, MT-ND6, MT3, MTA1, MTA2, MTAP, MTARC1, MTARC2, MTERF1, MTERF2, MTERF3, MTERF4, MTF1, MTFMT, MTFR1,
MTFR2, MTHFD1, MTHFD1L, MTHFD2, MTHFD2L, MTHFR, MTIF2, MTIF3, MTM1, MTMR1, MTMR10, MTMR11, MTMR12, MTMR14, MTMR2, MTMR3, MTMR4, MTMR6, MTMR7, MTMR8, MTMR9, MTO1, MTOR, MTPAP, MTPN,
MTR, MTREX, MTRF1L, MTRR, MTX1, MTX2, MUC1, MUC13, MUC15, MUC16, MUC17, MUC2, MUC20, MUC21, MUC4, MUC5B, MUC6, MUC7, MUCL1, MUL1, MUM1, MUS81, MUSK, MUTYH, MVB12A,
MVB12B, MVD, MVK, MXD1, MXD3, MXD4, MXI1, MYB, MYBBP1A, MYBL1, MYBL2, MYC, MYCBP, MYCBP2, MYDGF, MYEF2, MYF5, MYF6, MYLIP, MYLK, MYLK2, MYLK3, MYLK4, MYNN, MYO18A,
MYO3A, MYO3B, MYO5A, MYOCD, MYOD1, MYOG, MYPOP, MYRF, MYSM1, MYT1, MYT1L, MZF1, N4BP2, NAA10, NAA11, NAA15, NAA16, NAA20, NAA30, NAA50, NAA60, NAALAD2, NAB1, NAB2, NABP1,
NABP2, NACA, NACC1, NACC2, NADK, NADK2, NADSYN1, NAE1, NAF1, NAGA, NAGK, NAGPA, NAGS, NAIP, NAMPT, NANOG, NANOS2, NANP, NANS, NAP1L1, NAPEPLD, NAPRT, NARS1, NARS2, NASP,
NAT1, NAT14, NAT16, NAT2, NAT8, NAT8B, NAXD, NAXE, NBAS, NBN, NBR1, NCAN, NCAPD2, NCAPD3, NCAPG, NCAPG2, NCAPH, NCAPH2, NCBP1, NCBP2, NCF1, NCF2, NCK1, NCOA1, NCOA2,
NCOA3, NCOA4, NCOA5, NCOA6, NCOA7, NCOR1, NCOR2, NCSTN, NDFIP1, NDN, NDNF, NDST1, NDST2, NDST3, NDST4, NDUFA1, NDUFA10, NDUFA11, NDUFA12, NDUFA13, NDUFA2, NDUFA3, NDUFA5, NDUFA6, NDUFA7,
NDUFA8, NDUFA9, NDUFAB1, NDUFAF1, NDUFAF2, NDUFB1, NDUFB10, NDUFB11, NDUFB2, NDUFB3, NDUFB4, NDUFB5, NDUFB6, NDUFB7, NDUFB8, NDUFB9, NDUFC1, NDUFC2, NDUFC2-KCTD14, NDUFS1, NDUFS2, NDUFS3, NDUFS4, NDUFS5, NDUFS6,
NDUFS7, NDUFS8, NDUFV1, NDUFV2, NDUFV3, NEDD4, NEDD4L, NEDD8, NEIL1, NEIL2, NEIL3, NEK1, NEK10, NEK11, NEK2, NEK3, NEK4, NEK5, NEK6, NEK7, NEK8, NEK9, NELFA, NELFB, NELFCD,
NELFE, NEU1, NEU2, NEU3, NEU4, NEURL1, NEURL1B, NEURL2, NEURL3, NEUROD1, NEUROD2, NEUROD4, NEUROD6, NEUROG1, NEUROG2, NEUROG3, NEXMIF, NEXN, NF1, NFAT5, NFATC1, NFATC2, NFATC3, NFATC4, NFE2,
NFE2L1, NFE2L2, NFE2L3, NFE4, NFIA, NFIB, NFIC, NFIL3, NFIX, NFKB1, NFKB2, NFKBIB, NFKBIZ, NFRKB, NFS1, NFX1, NFXL1, NFYA, NFYB, NFYC, NGDN, NGF, NGLY1, NHEJ1, NHLH1,
NHLH2, NHLRC1, NHP2, NIF3L1, NIFK, NIM1K, NIPSNAP2, NIT2, NKAP, NKRF, NKTR, NKX2-1, NKX2-2, NKX2-3, NKX2-5, NKX2-6, NKX2-8, NKX3-1, NKX3-2, NKX6-1, NKX6-3, NLK, NLRC4, NME1, NME3,
NME4, NME5, NME6, NME7, NME8, NME9, NMI, NMNAT1, NMNAT2, NMNAT3, NMRK1, NMRK2, NMT1, NMT2, NNAT, NNMT, NNT, NOA1, NOBOX, NOC2L, NOC4L, NOCT, NOD1, NOD2, NOL11,
NOL3, NOL6, NOL8, NOL9, NOLC1, NONO, NOP10, NOP14, NOP2, NOP56, NOP58, NOS1, NOS2, NOS3, NOSIP, NOSTRIN, NOTCH1, NOTCH2, NOTCH3, NOTCH4, NOTO, NOVA1, NOX1, NOX3, NOX4,
NOX5, NOXA1, NOXO1, NOXRED1, NPAS1, NPAS2, NPAS3, NPAS4, NPAT, NPC1, NPEPPS, NPHS1, NPL, NPLOC4, NPM1, NPM3, NPPA, NPPB, NPPC, NPR1, NPR2, NPRL2, NPTN, NQO1, NR0B1,
NR0B2, NR1D1, NR1D2, NR1H2, NR1H3, NR1H4, NR1I2, NR1I3, NR2C1, NR2C2, NR2C2AP, NR2E1, NR2E3, NR2F1, NR2F2, NR2F6, NR3C1, NR3C2, NR4A1, NR4A2, NR4A3, NR5A1, NR5A2, NR6A1, NRAS,
NRBF2, NRBP1, NRBP2, NRF1, NRG1, NRIP1, NRIP2, NRK, NRL, NRROS, NRTN, NSA2, NSD1, NSD2, NSD3, NSF, NSFL1C, NSMAF, NSMCE1, NSMCE2, NSMCE3, NSMCE4A, NSRP1, NSUN2, NSUN4,
NSUN5, NT5C, NT5C1A, NT5C2, NT5C3A, NT5C3B, NT5DC1, NT5DC2, NT5DC3, NT5DC4, NT5E, NT5M, NTAQ1, NTHL1, NTMT1, NTMT2, NTPCR, NTRK1, NTRK2, NTRK3, NUAK1, NUAK2, NUB1, NUDT1, NUDT10,
NUDT11, NUDT12, NUDT15, NUDT16, NUDT18, NUDT2, NUDT21, NUDT3, NUDT4, NUDT5, NUDT7, NUDT9, NUFIP1, NUP107, NUP133, NUP153, NUP155, NUP160, NUP188, NUP205, NUP210, NUP214, NUP35, NUP37, NUP42,
NUP43, NUP50, NUP54, NUP58, NUP62, NUP85, NUP88, NUP93, NUP98, NUPR1, NUS1, NUSAP1, NYNRIN, OARD1, OAS2, OAS3, OAT, OAZ1, OAZ2, OAZ3, OBSCN, OC90, OCA2, OCLN, OCRL,
ODC1, OGA, OGDH, OGDHL, OGFOD1, OGG1, OGN, OGT, OLAH, OLIG1, OLIG2, OLIG3, OMA1, OMD, ONECUT1, ONECUT2, ONECUT3, OOEP, OPLAH, OPN1SW, OPN3, OPN4, OPN5, OPTN, ORC1,
ORC2, ORC3, ORC4, ORC5, ORC6, ORMDL1, ORMDL2, ORMDL3, OS9, OSGEP, OSGEPL1, OSM, OSR1, OSTC, OTC, OTP, OTUB1, OTUB2, OTUD1, OTUD3, OTUD4, OTUD5, OTUD6A, OTUD7A, OTUD7B,
OTULIN, OVOL1, OVOL2, OVOL3, OXA1L, OXCT1, OXCT2, OXSM, OXSR1, OXTR, P2RX1, P2RX4, P2RX7, P3H1, P3H2, P3H3, P4HA1, P4HA2, P4HA3, P4HB, PA2G4, PABPC1, PABPC1L, PABPC3, PABPC4,
PABPN1, PADI1, PADI2, PADI3, PADI4, PADI6, PAF1, PAFAH1B1, PAH, PAICS, PAIP1, PAK1, PAK2, PAK3, PAK4, PAK5, PAK6, PALB2, PAM, PAM16, PAN2, PAN3, PANK1, PANK2, PANK3,
PANK4, PAOX, PAPOLA, PAPOLB, PAPOLG, PAPPA, PAPPA2, PAPSS1, PAPSS2, PARK7, PARN, PARP1, PARP10, PARP14, PARP15, PARP16, PARP2, PARP3, PARP4, PARP9, PARPBP, PARS2, PASK, PATL1, PATZ1,
PAWR, PAX1, PAX2, PAX3, PAX4, PAX5, PAX6, PAX7, PAX8, PAX9, PAXBP1, PAXIP1, PAXX, PBK, PBRM1, PBX1, PBX2, PBX3, PBX4, PC, PCBD1, PCBD2, PCBP1, PCBP2, PCBP3,
PCCA, PCCB, PCDH12, PCF11, PCGF1, PCGF2, PCGF3, PCGF5, PCGF6, PCK1, PCK2, PCLAF, PCMT1, PCMTD1, PCMTD2, PCNA, PCNP, PCSK1, PCSK1N, PCSK2, PCSK5, PCSK6, PCSK7, PCSK9, PCYOX1,
PCYOX1L, PCYT1A, PCYT1B, PCYT2, PDCD11, PDCD7, PDCL, PDCL3, PDE10A, PDE11A, PDE12, PDE1A, PDE1B, PDE2A, PDE3A, PDE3B, PDE4A, PDE4B, PDE4C, PDE4D, PDE5A, PDE6A, PDE6B, PDE7A, PDE7B,
PDE8A, PDE8B, PDF, PDGFB, PDGFRA, PDGFRB, PDHA1, PDHA2, PDHB, PDHX, PDIA2, PDIA3, PDIA4, PDIA5, PDIA6, PDIK1L, PDILT, PDK1, PDK2, PDK3, PDK4, PDP1, PDP2, PDPK1, PDPN,
PDPR, PDRG1, PDSS1, PDSS2, PDX1, PDXK, PDXP, PDZD11, PDZD4, PDZRN3, PDZRN4, PEAK1, PECR, PEG3, PELI1, PELI2, PELI3, PELO, PELP1, PEMT, PEPD, PER1, PER2, PER3, PERM1,
PES1, PEX11A, PEX13, PEX19, PEX2, PEX7, PFAS, PFDN1, PFDN2, PFDN4, PFDN5, PFDN6, PFKFB1, PFKFB2, PFKFB3, PFKFB4, PFKL, PFKM, PFKP, PGAM1, PGAM2, PGAM4, PGAM5, PGAP1, PGAP2,
PGAP3, PGD, PGGT1B, PGK1, PGK2, PGLS, PGLYRP2, PGM1, PGM2, PGM2L1, PGM3, PGM5, PGP, PGR, PGS1, PHAX, PHB1, PHB2, PHC1, PHETA1, PHETA2, PHEX, PHF1, PHF10, PHF11,
PHF12, PHF13, PHF19, PHF2, PHF20, PHF21A, PHF3, PHF5A, PHF6, PHF8, PHGDH, PHKA1, PHKA2, PHKB, PHKG1, PHKG2, PHLDA1, PHLPP1, PHLPP2, PHOSPHO1, PHOSPHO2, PHOX2A, PHOX2B, PHPT1, PHRF1,
PHTF1, PHTF2, PHYH, PI4K2A, PI4K2B, PI4KA, PI4KB, PIAS1, PIAS2, PIAS3, PIAS4, PICALM, PICK1, PID1, PIF1, PIGA, PIGB, PIGC, PIGF, PIGG, PIGH, PIGK, PIGL, PIGM, PIGN,
PIGO, PIGP, PIGQ, PIGS, PIGT, PIGU, PIGV, PIGW, PIGX, PIGY, PIGZ, PIK3C2A, PIK3C2B, PIK3C2G, PIK3C3, PIK3CA, PIK3CB, PIK3CD, PIK3CG, PIK3R1, PIK3R2, PIK3R3, PIK3R4, PIK3R5, PIK3R6,
PIKFYVE, PIM1, PIM2, PIM3, PIN1, PIN4, PINK1, PINX1, PIP4K2A, PIP4K2B, PIP4K2C, PIP5K1A, PIP5K1B, PIP5K1C, PIP5KL1, PIPOX, PIR, PISD, PITPNB, PITPNM3, PITX1, PITX2, PITX3, PIWIL1, PIWIL2,
PIWIL4, PJA1, PJA2, PKD1, PKDCC, PKLR, PKM, PKMYT1, PKN1, PKN2, PKN3, PKNOX1, PLA1A, PLA2G10, PLA2G12A, PLA2G15, PLA2G1B, PLA2G2A, PLA2G2D, PLA2G2E, PLA2G2F, PLA2G3, PLA2G4A, PLA2G4C, PLA2G4D,
PLA2G4E, PLA2G4F, PLA2G5, PLA2G6, PLA2G7, PLA2R1, PLAA, PLAAT3, PLAAT4, PLAG1, PLAGL1, PLAGL2, PLAT, PLAUR, PLB1, PLBD1, PLCB1, PLCB2, PLCB3, PLCB4, PLCD1, PLCD3, PLCD4, PLCE1, PLCG1,
PLCG2, PLCH1, PLCH2, PLCZ1, PLD1, PLD2, PLD3, PLD4, PLD6, PLEK, PLEKHA1, PLG, PLIN1, PLIN2, PLK1, PLK2, PLK3, PLK4, PLK5, PLOD1, PLOD2, PLOD3, PLP1, PLPBP, PLPP1,
PLPP2, PLPP3, PLPP4, PLPP5, PLPPR2, PLPPR3, PLPPR4, PLRG1, PLSCR1, PLTP, PLVAP, PMAIP1, PMEL, PML, PMM1, PMM2, PMPCA, PMPCB, PMS1, PMS2, PMVK, PNCK, PNKD, PNKP, PNLIP,
PNLIPRP2, PNMT, PNN, PNP, PNPLA2, PNPLA3, PNPLA6, PNPLA8, PNPO, PNPT1, PNRC1, PNRC2, POC1B-GALNT4, POFUT1, POFUT2, POFUT3, POFUT4, POGLUT1, POLA1, POLA2, POLB, POLD1, POLD2, POLD3, POLD4,
POLE, POLE2, POLE3, POLE4, POLG, POLG2, POLH, POLI, POLK, POLL, POLM, POLN, POLQ, POLR1A, POLR1B, POLR1C, POLR1D, POLR1E, POLR1F, POLR1G, POLR1H, POLR2A, POLR2B, POLR2C, POLR2D,
POLR2E, POLR2F, POLR2G, POLR2H, POLR2I, POLR2J, POLR2K, POLR2L, POLR2M, POLR3A, POLR3B, POLR3C, POLR3D, POLR3F, POLR3G, POLR3GL, POLR3H, POLR3K, POLRMT, POM121, POMC, POMGNT1, POMGNT2, POMK, POMT1,
POMT2, PON1, PON2, PON3, POP1, POP4, POP5, POP7, POR, PORCN, POT1, POU1F1, POU2AF1, POU2F1, POU2F2, POU2F3, POU3F1, POU3F2, POU3F3, POU3F4, POU4F1, POU4F2, POU5F1, POU5F1B, POU5F2,
POU6F1, POU6F2, PPA1, PPA2, PPARA, PPARD, PPARG, PPARGC1A, PPARGC1B, PPAT, PPCDC, PPCS, PPEF1, PPEF2, PPIA, PPIAL4A, PPIAL4D, PPIB, PPIC, PPID, PPIE, PPIF, PPIG, PPIH, PPIL1,
PPIL2, PPIL3, PPIL4, PPIL6, PPIP5K1, PPIP5K2, PPM1A, PPM1B, PPM1D, PPM1E, PPM1F, PPM1G, PPM1H, PPM1J, PPM1K, PPM1L, PPM1M, PPM1N, PPME1, PPOX, PPP1CA, PPP1CB, PPP1CC, PPP1R10, PPP1R12A,
PPP1R13L, PPP1R1A, PPP1R1B, PPP1R2, PPP1R3A, PPP1R3B, PPP1R3C, PPP1R3D, PPP1R3E, PPP1R8, PPP1R9B, PPP2CA, PPP2CB, PPP2R1A, PPP2R2A, PPP2R3A, PPP2R5B, PPP2R5C, PPP2R5D, PPP3CA, PPP3CB, PPP3CC, PPP3R1, PPP4C, PPP4R1,
PPP4R2, PPP4R3A, PPP4R3B, PPP5C, PPP6C, PPRC1, PPT1, PPTC7, PPWD1, PQBP1, PRAG1, PRAME, PRDM1, PRDM10, PRDM12, PRDM13, PRDM14, PRDM15, PRDM16, PRDM2, PRDM4, PRDM5, PRDM6, PRDM7, PRDM8,
PRDM9, PRDX1, PRDX2, PRDX3, PRDX4, PRDX6, PREB, PRELP, PREX1, PRG3, PRIM1, PRIM2, PRIMA1, PRIMPOL, PRKAA1, PRKAA2, PRKAB1, PRKAB2, PRKACA, PRKACB, PRKACG, PRKAG1, PRKAG2, PRKAG3, PRKAR1A,
PRKAR1B, PRKAR2A, PRKAR2B, PRKCA, PRKCB, PRKCD, PRKCE, PRKCG, PRKCH, PRKCI, PRKCQ, PRKCSH, PRKCZ, PRKD1, PRKD2, PRKD3, PRKDC, PRKG1, PRKG2, PRKN, PRKRA, PRKX, PRLH, PRLR, PRM1,
PRM2, PRMT1, PRMT2, PRMT3, PRMT5, PRMT6, PRMT7, PRMT8, PRMT9, PROC, PRODH, PRODH2, PRORP, PROS1, PROX1, PROX2, PROZ, PRP4K, PRPF18, PRPF19, PRPF3, PRPF31, PRPF38A, PRPF38B, PRPF39,
PRPF4, PRPF40A, PRPF40B, PRPF6, PRPF8, PRPS1, PRPS1L1, PRPS2, PRPSAP1, PRPSAP2, PRR13, PRSS1, PRSS3, PRTFDC1, PRXL2B, PSAP, PSAPL1, PSAT1, PSEN1, PSEN2, PSENEN, PSIP1, PSKH1, PSKH2, PSMA1,
PSMA2, PSMA3, PSMA4, PSMA5, PSMA6, PSMA7, PSMA8, PSMB1, PSMB10, PSMB11, PSMB2, PSMB3, PSMB4, PSMB5, PSMB6, PSMB7, PSMB8, PSMB9, PSMC1, PSMC2, PSMC3, PSMC3IP, PSMC4, PSMC5, PSMC6,
PSMD1, PSMD10, PSMD11, PSMD12, PSMD13, PSMD14, PSMD2, PSMD3, PSMD4, PSMD5, PSMD6, PSMD7, PSMD8, PSMD9, PSME1, PSME2, PSME3, PSME4, PSMF1, PSPC1, PSPH, PSTK, PTAFR, PTAR1, PTBP1,
PTBP3, PTCD1, PTCD2, PTCD3, PTDSS1, PTDSS2, PTEN, PTF1A, PTGDR, PTGDS, PTGER3, PTGER4, PTGES, PTGES2, PTGES3, PTGIS, PTGR1, PTGR2, PTGS1, PTGS2, PTH, PTHLH, PTK2, PTK2B, PTK6,
PTK7, PTMA, PTMS, PTOV1, PTP4A1, PTP4A2, PTP4A3, PTPA, PTPDC1, PTPMT1, PTPN1, PTPN11, PTPN12, PTPN13, PTPN14, PTPN18, PTPN2, PTPN20, PTPN21, PTPN22, PTPN23, PTPN3, PTPN4, PTPN5, PTPN6,
PTPN7, PTPN9, PTPRA, PTPRB, PTPRC, PTPRD, PTPRE, PTPRF, PTPRG, PTPRJ, PTPRK, PTPRM, PTPRN, PTPRN2, PTPRO, PTPRR, PTPRS, PTPRT, PTPRU, PTPRZ1, PTRH1, PTS, PTTG1, PUDP, PUF60,
PURA, PURB, PUS1, PUS10, PUS3, PUS7, PUS7L, PUSL1, PWP1, PXDN, PXDNL, PXK, PXN, PXYLP1, PYCR1, PYCR2, PYCR3, PYGB, PYGL, PYGM, PYM1, PYURF, QARS, QDPR, QKI,
QPCT, QPCTL, QPRT, QRSL1, QSOX1, QTRT1, QTRT2, RAB11B, RAB12, RAB1A, RAB1B, RAB24, RAB27A, RAB31, RAB33B, RAB3B, RAB3D, RAB40A, RAB40AL, RAB40B, RAB40C, RAB5A, RAB6A, RAB7A, RABGEF1,
RABGGTA, RABGGTB, RAD1, RAD17, RAD18, RAD21, RAD21L1, RAD23A, RAD23B, RAD50, RAD51, RAD51AP1, RAD51B, RAD51C, RAD51D, RAD52, RAD54B, RAD54L, RAD9A, RAD9B, RAE1, RAF1, RAG1, RAG2, RALY,
RAMAC, RAMP1, RAMP2, RAMP3, RAN, RANBP2, RAP1A, RAPGEF2, RAPGEF3, RAPGEF4, RARA, RARB, RARG, RARRES2, RARS1, RARS2, RASGRP3, RASL11A, RAX, RAX2, RB1, RB1CC1, RBBP4, RBBP5, RBBP6,
RBBP7, RBBP8, RBCK1, RBFA, RBFOX1, RBFOX2, RBFOX3, RBKS, RBL1, RBL2, RBM10, RBM11, RBM15B, RBM17, RBM20, RBM22, RBM23, RBM25, RBM26, RBM27, RBM28, RBM3, RBM38, RBM39, RBM4

Link: http://amigo.geneontology.org/amigo/term/GO:0044237
